Organism: Homo sapiens
Source: Enrichr library Virus-Host PPI P-HIPSTer 2020
Set type: human proteins that interact, or are predicted to interact, with a virus or viral protein
Resource: http://phipster.org/

Genes (55):
- AP2A1 (adaptor related protein complex 2 subunit alpha 1)
- APP (amyloid beta precursor protein)
- ARHGEF4 (Rho guanine nucleotide exchange factor 4)
- ATM (ATM serine/threonine kinase)
- B2M (beta-2-microglobulin)
- BAG3 (BAG cochaperone 3)
- BRCA1 (BRCA1 DNA repair associated)
- CD8A (CD8 subunit alpha)
- CDK2 (cyclin dependent kinase 2)
- CSNK2A1 (casein kinase 2 alpha 1)
- CTNNB1 (catenin beta 1)
- EGFR (epidermal growth factor receptor)
- EP300 (EP300 lysine acetyltransferase)
- ERBB2 (erb-b2 receptor tyrosine kinase 2)
- ERBB3 (erb-b2 receptor tyrosine kinase 3)
- EZR (ezrin)
- FLNA (filamin A)
- FN1 (fibronectin 1)
- GRB2 (growth factor receptor bound protein 2)
- GRK2 (G protein-coupled receptor kinase 2)
- HLA-A (major histocompatibility complex, class I, A)
- HLA-DMA (major histocompatibility complex, class II, DM alpha)
- IGSF8 (immunoglobulin superfamily member 8)
- ITGA4 (integrin subunit alpha 4)
- KIR3DS1 (killer cell immunoglobulin like receptor, three Ig domains and short cytoplasmic tail 1)
- LGALS1 (galectin 1)
- LILRB1 (leukocyte immunoglobulin like receptor B1)
- LILRB2 (leukocyte immunoglobulin like receptor B2)
- MSN (moesin)
- NFKB1 (nuclear factor kappa B subunit 1)
- NPM1 (nucleophosmin 1)
- PIK3R1 (phosphoinositide-3-kinase regulatory subunit 1)
- PSMB6 (proteasome 20S subunit beta 6)
- RELA (RELA proto-oncogene, NF-kB subunit)
- SFN (stratifin)
- SQSTM1 (sequestosome 1)
- SRC (SRC proto-oncogene, non-receptor tyrosine kinase)
- STAT1 (signal transducer and activator of transcription 1)
- STAT3 (signal transducer and activator of transcription 3)
- SUMO1 (small ubiquitin like modifier 1)
- SUMO2 (small ubiquitin like modifier 2)
- TARS1 (threonyl-tRNA synthetase 1)
- TERF1 (telomeric repeat binding factor 1)
- TERF2 (telomeric repeat binding factor 2)
- THBS1 (thrombospondin 1)
- TRIM21 (tripartite motif containing 21)
- UBC (ubiquitin C)
- UBD (ubiquitin like modifier D)
- VCAM1 (vascular cell adhesion molecule 1)
- YWHAB (tyrosine 3-monooxygenase/tryptophan 5-monooxygenase activation protein beta)
- YWHAE (tyrosine 3-monooxygenase/tryptophan 5-monooxygenase activation protein epsilon)
- YWHAG (tyrosine 3-monooxygenase/tryptophan 5-monooxygenase activation protein gamma)
- YWHAH (tyrosine 3-monooxygenase/tryptophan 5-monooxygenase activation protein eta)
- YWHAQ (tyrosine 3-monooxygenase/tryptophan 5-monooxygenase activation protein theta)
- YWHAZ (tyrosine 3-monooxygenase/tryptophan 5-monooxygenase activation protein zeta)

Set: Norovirus Hu/GII-4/CGMH21/2010/TW major viral capsid protein (gene: VP1)
